decreased body weight (part 3 of 4)
Mus musculus, Mouse Genome Informatics, Mammalian Phenotype annotations of single-gene genotypes

lower than normal average weight

Identifier: MP:0001262
Synonyms: decreased weight; low body weight; reduced body weight; reduced weight
Parent terms: is a abnormal body weight; is a decreased body size; is a decreased total tissue mass
Child terms with annotated genes: weight loss (317); slow postnatal weight gain (201)

Genes whose perturbation gives this phenotype, continued:
- Lum: Lum<tm1Chak>/Lum<tm1Chak> PMID:9606218
- Lypd3: Lypd3<tm1(KOMP)Vlcg>/Lypd3<tm1(KOMP)Vlcg> PMID:27169360
- Lztr1 (leucine-zipper-like transcriptional regulator, 1): Lztr1<tm1a(EUCOMM)Wtsi>/Lztr1<+> PMID:30442762; Lztr1<em2Tumg>/Lztr1<+> PMID:39352760
- m10.6.6Djba: m10.6.6Djba/m10.6.6Djba PMID:14499351
- M14104Asr: M14104Asr/M14104Asr<+> PMID:18063435
- m2.8.6Djba: m2.8.6Djba/m2.8.6Djba<+> PMID:14499351
- M2195Asr: M2195Asr/M2195Asr<+> PMID:18063435
- m6.11.6Djba: m6.11.6Djba/m6.11.6Djba PMID:14499351
- M6.5.3Djba: M6.5.3Djba/M6.5.3Djba<+> PMID:14499351
- Mad2l2: Mad2l2<tm1Ymu>/Mad2l2<tm1Ymu> PMID:23463509; Mad2l2<tm1.1Mpz>/Mad2l2<tm1.1Mpz> PMID:24009519
- Mafb: Mafb<em1Staka>/Mafb<em1Staka> PMID:30369533
- Mafg: Mafg<tm1Jeng>/Mafg<tm1Jeng> PMID:9679061
- Magel2: Magel2<tm1.1Mus>/Magel2<+> PMID:20876615
- Magoh: Magoh<Mos2>/Magoh<+> PMID:20364144; Magoh<Gt(AG0150)Wtsi>/Magoh<+> PMID:20364144; Magoh<Gt(AT0027)Wtsi>/Magoh<+> PMID:20364144
- Maml1: Maml1<tm1Mkit>/Maml1<tm1Mkit> PMID:17535917
- Man2b1: Man2b1<tm1Psa>/Man2b1<tm1Psa> PMID:16014715
- Map1b: Map1b<tm1Prop>/Map1b<tm1Prop> PMID:11121433; Map1b<tm1Rak>/Map1b<+> PMID:8577753
- Map2: Map2<tm1Noh>/Map2<tm1Noh> PMID:12163474
- Map2k2: Map2k2<tm1a(EUCOMM)Wtsi>/Map2k2<tm1a(EUCOMM)Wtsi>
- Map4: Map4<em1Coop>/Map4<em1Coop> PMID:39473976
- Mapk8: Mapk8<tm1.1Jcbr>/Mapk8<tm1.1Jcbr> PMID:23349837
- Mapt: Mapt<tm1(Mecp2)Jae>/Mapt<tm1(Mecp2)Jae> PMID:22378884
- Marchf5: Marchf5<tm1a(EUCOMM)Wtsi>/Marchf5<+>
- Marchf6: Marchf6<tm1b(EUCOMM)Hmgu>/Marchf6<tm1b(EUCOMM)Hmgu>
- Marchf9: Marchf9<tm1a(EUCOMM)Wtsi>/Marchf9<tm1a(EUCOMM)Wtsi>
- Mark2: Mark2<Gt(pSABetageo)38Bss>/Mark2<Gt(pSABetageo)38Bss> PMID:10491259; Mark2<Gt(pSABetageo)38Bss>/Mark2<+> PMID:10491259; Mark2<tm1Hpw>/Mark2<+> PMID:17372192; 1 more
- Mark3: Mark3<tm1Hpw>/Mark3<tm1Hpw> PMID:20733003
- Masp1: Masp1<tm1Tefu>/Masp1<tm1Tefu> PMID:18424734
- Matn3: Matn3<tm1Mbri>/Matn3<tm1Mbri> PMID:17517694
- Matr3: Matr3<em1Tcp>/Matr3<em1Tcp> PMID:33082323
- Mbd5: Mbd5<tm1.2Gxu>/Mbd5<tm1.2Gxu> PMID:23077600; Mbd5<Gt(Ayu21-B205)Imeg>/Mbd5<+> PMID:25001218
- Mbp: Mbp<jve>/Mbp<jve> PMID:25708149
- Mc4r: Mc4r<Glu3>/Mc4r<Glu3> PMID:17143585
- Mchr1: Mchr1<tm1Dgam>/Mchr1<tm1Dgam> PMID:15130877; Mchr1<tm1Dgam>/Mchr1<+> PMID:15130877; Mchr1<M1Btlr>/Mchr1<M1Btlr>
- Mcidas: Mcidas<em1Sroy>/Mcidas<em1Sroy> PMID:30877126
- Mcoln1: Mcoln1<tm1Sasl>/Mcoln1<tm1Sasl> PMID:17924347
- Mcph1: Mcph1<tm1.2Kali>/Mcph1<tm1.2Kali> PMID:20107607; Mcph1<tm1a(EUCOMM)Wtsi>/Mcph1<tm1a(EUCOMM)Wtsi>
- Mcrip1: Mcrip1<tm1(KOMP)Vlcg>/Mcrip1<tm1(KOMP)Vlcg> PMID:31240265
- Mcu: Mcu<Gt(IST11669F8)Tigm>/Mcu<Gt(IST11669F8)Tigm> PMID:24212091
- Mdm2: Mdm2<tm1Bay>/Mdm2<tm1Mep> PMID:12509446; Mdm2<tm1Mep>/Mdm2<tm1.1Mep> PMID:12509446
- Me1: Me1<n>/Me1<n> PMID:19270708
- Mecom: Mecom<Jbo>/Mecom<+>; Mecom<tm1Aspe>/Mecom<tm1Aspe> PMID:24316420
- Mecp2: Mecp2<tm1.1Jae>/Mecp2<+> PMID:15069197; Mecp2<tm1.1Bird>/Y PMID:11242117; Mecp2<tm1Jae>/Y PMID:20869373; 10 more
- Mefv: Mefv<tm3.1(MEFV)Chae>/Mefv<tm3.1(MEFV)Chae> PMID:21600797; Mefv<tm4.1(MEFV)Chae>/Mefv<tm4.1(MEFV)Chae> PMID:21600797; Mefv<tm5.1(MEFV)Chae>/Mefv<tm5.1(MEFV)Chae> PMID:21600797
- Meg3: Meg3<Gt(pGTi)216Gos>/Meg3<Gt(pGTi)216Gos> PMID:8903723; Meg3<Gt(pGTi)216Gos>/Meg3<+> PMID:8903723; Meg3<tm1Kono>/Meg3<+> PMID:19264764; 1 more
- Mest: Mest<tm1Masu>/Mest<+> PMID:9771709
- Mettl5: Mettl5<em1Schne>/Mettl5<em1Schne> PMID:32217665
- Mex3a (mex3 RNA binding family member A): Mex3a<tm1.1(KOMP)Vlcg>/Mex3a<tm1.1(KOMP)Vlcg> PMID:32052574
- Mex3b (mex3 RNA binding family member B): Mex3b<tm1.2Mbld>/Mex3b<tm1.2Mbld> PMID:24803656
- Mfsd1: Mfsd1<tm1a(KOMP)Wtsi>/Mfsd1<tm1a(KOMP)Wtsi> PMID:31661432
- Mfsd12: Mfsd12<gr>/Mfsd12<gr>
- Mfsd2a: Mfsd2a<tm1Dls>/Mfsd2a<tm1Dls> PMID:23209793
- Mhdawbs1: Mhdawbs1/Mhdawbs1<+>
- Mib2 (mindbomb E3 ubiquitin protein ligase 2): Mib2<tm1a(EUCOMM)Wtsi>/Mib2<tm1a(EUCOMM)Wtsi>
- Mier1: Mier1<tm1a(EUCOMM)Wtsi>/Mier1<tm1a(EUCOMM)Wtsi>
- Miga2: Miga2<tm1a(KOMP)Wtsi>/Miga2<tm1a(KOMP)Wtsi>
- Mindy1: Mindy1<tm1a(EUCOMM)Wtsi>/Mindy1<tm1a(EUCOMM)Wtsi>
- Minute: Minute/Minute<+> PMID:11001929
- Mir140: Mir140<tm1.1Asah>/Mir140<tm1.1Asah> PMID:20466812; Mir140<tm1.1Tkob>/Mir140<tm1.1Tkob> PMID:21576357
- Mir199a-2: Mir199a-2<tm1Kinn>/Mir199a-2<tm1Kinn> PMID:26344767
- Mir205: Mir205<tm1.2Mtm>/Mir205<tm1.2Mtm> PMID:24116130
- Mir205hg: Mir205hg<tm1.1Oers>/Mir205hg<tm1.1Oers> PMID:30982661
- Mir22: Mir22<tm1Boet>/Mir22<tm1Boet> PMID:28314781
- Mir505 (microRNA 505): Mir505<em1Xhj>/Mir505<em1Xhj> PMID:30557853; Mir505<em1Xhj>/Mir505<+> PMID:30557853
- Mir592 (microRNA 592): Mir592<em1Jzhan>/Mir592<em1Jzhan> PMID:35365601
- Mir92-1: Mir92-1<tm1.1Sdim>/Mir92-1<tm1.1Sdim> PMID:24979655
- Mirc1: Mirc1<tm1.2Tyj>/Mirc1<+> PMID:26029871; Mirc1<tm1.1Aven>/Mirc1<tm1.1Aven> PMID:26029871; Mirc1<tm4.1Aven>/Mirc1<+> PMID:26029871; 2 more
- Mirc29: Mirc29<tm1.1Wtsi>/Mirc29<tm1.1Wtsi> PMID:30346946
- Mirc33: Mirc33<tm1.1Wtsi>/Mirc33<tm1.1Wtsi> PMID:30346946; Mirc33<em1Smoc>/Mirc33<em1Smoc> PMID:34135859
- Mirc35hg: Mirc35hg<Gt(D016D06)Wrst>/Mirc35hg<Gt(D016D06)Wrst> PMID:23341629
- Mkks: Mkks<tm1Vcs>/Mkks<tm1Vcs> PMID:15772095
- Mkrn2: Mkrn2<tm1.1Bhj>/Mkrn2<tm1.1Bhj> PMID:28008940
- Mkrn3: Mkrn3<em1Rhu>/Mkrn3<+> PMID:34692086
- Mmp14: Mmp14<tm1Hbh>/Mmp14<tm1Hbh> PMID:10520996; Mmp14<tm1Ktry>/Mmp14<tm1Ktry> PMID:10737763; Mmp14<m1Btlr>/Mmp14<m1Btlr>
- Mmp20: Mmp20<em1(IMPC)Ccpcz>/Mmp20<em1(IMPC)Ccpcz>
- Mmut: Mmut<tm1Cpv>/Mmut<tm1Cpv> PMID:19088183; Mmut<tm1Pai>/Mmut<tm1.1Mrb> PMID:27519416; Mmut<em1Cpv>/Mmut<em1Cpv> PMID:34901307
- mn: mn/mn
- Mocos: Mocos<em2(IMPC)Ics>/Mocos<em2(IMPC)Ics> PMID:35372998
- Mogat1: Mogat1<tm1Far>/Mogat1<tm1Far> PMID:26880786
- Mp: Mp/Mp<+> PMID:24348270; Mp/Mp PMID:24348270
- mpc131H: mpc131H/mpc131H PMID:27534441
- Mpv17: Mpv17/Mpv17 PMID:18818194
- Mpzl3: Mpzl3<tm1Tacz>/Mpzl3<tm1Tacz> PMID:23715724; Mpzl3<tm1(KOMP)Mbp>/Mpzl3<tm1(KOMP)Mbp> PMID:24531688
- Msi2: Msi2<Gt(E035H03)Wrst>/Msi2<Gt(E035H03)Wrst> PMID:21613258
- Mstn (myostatin): Mstn<tm1.1Swel>/Mstn<tm1.1Swel> PMID:16219664; Mstn<lean>/Mstn<lean> PMID:19208906
- mt-Co1: mt-Co1<m1Jiha> PMID:16449238
- mt-Rnr2: mt-Rnr2<m1Dwa> PMID:11106380
- Mta1: Mta1<tm1a(EUCOMM)Wtsi>/Mta1<tm1a(EUCOMM)Wtsi>
- Mta3: Mta3<tm3a(KOMP)Wtsi>/Mta3<tm3a(KOMP)Wtsi>
- Mtarc2: Mtarc2<tm2a(EUCOMM)Hmgu>/Mtarc2<tm2a(EUCOMM)Hmgu>; Mtarc2<tm1.1Vlcg>/Mtarc2<tm1.1Vlcg> PMID:38437227
- Mtcl1: Mtcl1<Gt(AT0556)Wtsi>/Mtcl1<Gt(AT0556)Wtsi> PMID:28283581
- Mterf2: Mterf2<Gt(OST453159)Lex>/Mterf2<Gt(OST453159)Lex> PMID:19490905
- Mtf2: Mtf2<Gt(XD143)Byg>/Mtf2<Gt(XD143)Byg> PMID:17266133
- Mthfr: Mthfr<tm1Rzn>/Mthfr<tm1Rzn> PMID:11181567
- Mtm1 (X-linked myotubular myopathy gene 1): Mtm1<tm1Itl>/Y PMID:22068590; Mtm1<Gt(OST290577)Lex>/Y PMID:23109424
- Mtmr2 (myotubularin related protein 2): Mtmr2<tm1.1Abol>/Mtmr2<tm1.1Abol> PMID:15557122
- Mto1: Mto1<Gt(G019A03)Wrst>/Mto1<Gt(G019A03)Wrst> PMID:25506927
- Mtor (mechanistic target of rapamycin kinase): Mtor<tm1Lgm>/Mtor<tm1Lgm> PMID:21079150
- Mtrr: Mtrr<Gt(XG334)Byg>/Mtrr<Gt(XG334)Byg> PMID:17369066
- Muc4: Muc4<tm1Unc>/Muc4<tm1Unc>
- Musk: Musk<tm1.1Vwi>/Musk<tm2Vwi> PMID:18718936; Musk<tm1.2Ics>/Musk<tm1.2Ics> PMID:25810523
- Mut1446: Mut1446/Mut1446<+>
- Mut1488: Mut1488/Mut1488<+>
- Mut1544: Mut1544/Mut1544<+>
- Mut1556: Mut1556/Mut1556<+>
- Mut1602: Mut1602/Mut1602<+>
- Myc: Myc<tm1.1(Nmyc1)Fwa>/Myc<tm1.1(Nmyc1)Fwa> PMID:10837031; Myc<tm1Atp>/Myc<+> PMID:11742404; Myc<tm2.1Atp>/Myc<+> PMID:11742404; 1 more
- Myh1 (myosin, heavy polypeptide 1, skeletal muscle, adult): Myh1<tm1Lnwd>/Myh1<tm1Lnwd> PMID:9382868
- Myh11: Myh11<tm2Peri>/Myh11<tm2Peri> PMID:19011095
- Myh3: Myh3<tm1.2Sajm>/Myh3<tm1.2Sajm> PMID:32094117
- Myh4: Myh4<tm1Lnwd>/Myh4<tm1Lnwd> PMID:9382868
- Myl12b: Myl12b<tm1a(EUCOMM)Wtsi>/Myl12b<tm1a(EUCOMM)Wtsi>
- Mylk4 (myosin light chain kinase family, member 4): Mylk4<em1Yima>/Mylk4<em1Yima> PMID:33870126; Mylk4<em2Yima>/Mylk4<em2Yima> PMID:33870126
- Mylpf (myosin light chain, phosphorylatable, fast skeletal muscle): Mylpf<tm1Jdp>/Mylpf<tm1Jdp> PMID:17356007
- Myo10: Myo10<m1J>/Myo10<m1J> PMID:29229982; Myo10<tm1d(KOMP)Wtsi>/Myo10<tm1d(KOMP)Wtsi> PMID:29229982
- Myo5b: Myo5b<tm1a(KOMP)Wtsi>/Myo5b<tm1a(KOMP)Wtsi> PMID:26201991
- Myoz1: Myoz1<tm1Eno>/Myoz1<tm1Eno> PMID:18846255; Myoz1<tm1a(EUCOMM)Hmgu>/Myoz1<tm1a(EUCOMM)Hmgu>
- Myrip: Myrip<tm1Tiz>/Myrip<tm1Tiz> PMID:28673385
- Mysm1: Mysm1<tm1a(KOMP)Wtsi>/Mysm1<tm1a(KOMP)Wtsi>
- Naa38 (N(alpha)-acetyltransferase 38, NatC auxiliary subunit): Naa38<em1(IMPC)Ccpcz>/Naa38<+>
- Naca: Naca<tm1Dsr>/Naca<tm1Dsr> PMID:21071677
- nad: nad/nad PMID:16542671
- Nags: Nags<tm1(KOMP)Vlcg>/Nags<tm1(KOMP)Vlcg> PMID:22503289
- Nat10: Nat10<tm1a(KOMP)Wtsi>/Nat10<+> PMID:29703891
- Nbea: Nbea<Tg(GH1)240BNec>/Nbea<+> PMID:23153818
- Nbn: Nbn<tm1Xu>/Nbn<tm1Xu> PMID:11889050
- Ncald: Ncald<tm1.1(KOMP)Vlcg>/Ncald<tm1.1(KOMP)Vlcg> PMID:30853885
- Ncaph2: Ncaph2<nes>/Ncaph2<nes> PMID:27737959
- Nckap1l: Nckap1l<m1Btlr>/Nckap1l<m1Btlr>
- Ncoa2: Ncoa2<tm1.2Ipc>/Ncoa2<tm1.2Ipc> PMID:12138202
- Ncoa3: Ncoa3<tm1Rsd>/Ncoa3<tm1Rsd> PMID:11087842; Ncoa3<tm1Jxu>/Ncoa3<tm1Jxu> PMID:10823921; Ncoa3<tm2.2Jxu>/Ncoa3<tm2.2Jxu> PMID:18690289; 1 more
- Ncor1: Ncor1<tm1Laz>/Ncor1<tm1Laz> PMID:19037247; Ncor1<tm1.1Anh>/Ncor1<tm1.1Anh> PMID:21239618
- Ncor2: Ncor2<tm1Rev>/Ncor2<tm1Rev> PMID:19066220
- Ndrg1: Ndrg1<em1Lxli>/Ndrg1<em1Lxli> PMID:35708320
- Neat1: Neat1<tm1.1Shna>/Neat1<tm1.1Shna> PMID:25316907
- Neb: Neb<tm1(cre)Chen>/Neb<tm1(cre)Chen> PMID:16769824; Neb<m2Anu>/Neb<+> PMID:32066503
- Nedd4: Nedd4<Gt(OST16211)Lex>/Nedd4<+>
- Negr1: Negr1<tm1Mkes>/Negr1<tm1Mkes> PMID:22844493; Negr1<m1H>/Negr1<m1H> PMID:22844493
- Nek7: Nek7<M1Btlr>/Nek7<M1Btlr> PMID:26642356
- Nemf: Nemf<pdft>/Nemf<pdft> PMID:32934225; Nemf<em8Cx>/Nemf<em8Cx> PMID:32934225
- Neu1: Neu1<a>/Neu1<a> PMID:19217813; Neu1<tm1Adz>/Neu1<tm1Adz> PMID:12023988
- Neurl2: Neurl2<tm1Adz>/Neurl2<tm1Adz> PMID:14960280
- Neurod2: Neurod2<tm1Tap>/Neurod2<+> PMID:11356028
- Neurod4: Neurod4<tm1Kag>/Neurod4<tm1Kag> PMID:11032813
- Neurog3: Neurog3<tm1Fgu>/Neurog3<tm1Fgu> PMID:10677506
- Nexn: Nexn<tm1.1Chen>/Nexn<tm1.1Chen> PMID:30982350
- Nfe2l2: Nfe2l2<tm1Mym>/Nfe2l2<tm1Mym> PMID:23238296; Nfe2l2<em1(IMPC)Ccpcz>/Nfe2l2<em1(IMPC)Ccpcz>
- Nfil3: Nfil3<tm1.1Kubo>/Nfil3<tm1.1Kubo> PMID:21460847
- Nfkb2: Nfkb2<tm1Brv>/Nfkb2<tm1Brv> PMID:9314550
- Nfkbia: Nfkbia<tm1Fey>/Nfkbia<tm1Fey> PMID:11067893; Nfkbia<tm1Stw>/Nfkbia<tm1Stw> PMID:8628301
- Nfxl1: Nfxl1<tm1a(EUCOMM)Wtsi>/Nfxl1<tm1a(EUCOMM)Wtsi>
- Ngf: Ngf<tm1Gne>/Ngf<tm1Gne> PMID:8137419; Ngf<tm1(NGF*)Cat>/Ngf<tm1(NGF*)Cat> PMID:30612733
- Ninl: Ninl<tm2a(EUCOMM)Wtsi>/Ninl<tm2a(EUCOMM)Wtsi>
- Nipbl: Nipbl<Gt(RRS564)Byg>/Nipbl<+> PMID:19763162; Nipbl<tm1.2Hpt>/Nipbl<+> PMID:24700590
- Nisch: Nisch<edsn>/Nisch<edsn> PMID:28806779
- Nln: Nln<Gt(NPX481)Byg>/Nln<Gt(NPX481)Byg> PMID:24719317
- Nlrc3: Nlrc3<tm1Bhk>/Nlrc3<tm1Bhk> PMID:22863753
- Nlrp1a: Nlrp1a<m1Btlr>/Nlrp1a<m1Btlr>
- Nlrp3: Nlrp3<tm3.1Hhf>/Nlrp3<+> PMID:22558291
- Nlrx1: Nlrx1<tm1Jpyt>/Nlrx1<tm1Jpyt> PMID:21703540
- nma: nma/nma PMID:11003693
- Nme1: Nme1<tm1Jyd>/Nme1<tm1Jyd> PMID:12848338
- Nmur2: Nmur2<tm1Dgen>/Nmur2<tm1Dgen> PMID:19324999
- Nono: Nono<Gt(YHA266)Byg>/Y PMID:31634484
- Nos1 (nitric oxide synthase 1, neuronal): Nos1<tm1Plh>/Nos1<tm1Plh> PMID:10652188; Nos1<tm2Plh>/Nos1<tm2Plh> PMID:12072412; Nos1<tm1Plh>/Nos1<tm1Plh> PMID:18852886
- Nos3: Nos3<tm1Unc>/Nos3<tm1Unc> PMID:15821017; Nos3<tm1Unc>/Nos3<tm1Unc> PMID:15350840; Nos3<tm1Unc>/Nos3<tm1Unc> PMID:8917564; 1 more
- Notch2: Notch2<tm1.1Ecan>/Notch2<+> PMID:26627824
- Notch3: Notch3<em1Ecan>/Notch3<+> PMID:30042232
- Notum: Notum<Gt(OST172035)Lex>/Notum<Gt(OST172035)Lex> PMID:30622831
- Nox3: Nox3<het>/Nox3<het> PMID:12434016
- Npas3: Npas3<tm1Ewb>/Npas3<tm1Ewb> PMID:16190882
- Npc1: Npc1<m1N>/Npc1<m1N> PMID:15105438; Npc1<m1N>/Npc1<m1N> PMID:24391715; Npc1<tm1Mbjg>/Npc1<tm1Mbjg> PMID:21896731; 3 more
- Npc2: Npc2<tm1Plob>/Npc2<tm1Plob> PMID:23843985
- Npffr2: Npffr2<tm1.1Hhzg>/Npffr2<tm1.1Hhzg> PMID:30413707
- Nppc: Nppc<tm1Yog>/Nppc<tm1Yog> PMID:11259675; Nppc<lbab>/Nppc<lbab> PMID:17439653
- Npr2: Npr2<cn>/Npr2<cn> PMID:5713631; Npr2<pwe>/Npr2<pwe> PMID:23065701
- Npr3: Npr3<tm1Unc>/Npr3<tm1Unc> PMID:10377427
- Npy: Npy<tm2Rpa>/Npy<tm2Rpa> PMID:16339312
- Npy2r: Npy2r<tm1.1Hhz>/Npy2r<tm1.1Hhz> PMID:12072562; Npy2r<tm1.1Hhz>/Npy2r<tm1.1Hhz> PMID:12861009
- Npy4r: Npy4r<tm1.1Hhz>/Npy4r<tm1.1Hhz> PMID:12000791; Npy4r<tm1.1Hhz>/Npy4r<tm1.1Hhz> PMID:12861009
- Npy6r: Npy6r<tm1Hhzg>/Npy6r<tm1Hhzg> PMID:24411939
- Nqo1: Nqo1<tm1Akj>/Nqo1<tm1Akj> PMID:11309386
- Nr1d1: Nr1d1<tm1Ven>/Nr1d1<tm1Ven> PMID:15374821
- Nr1h4: Nr1h4<tm1Gonz>/Nr1h4<tm1Gonz> PMID:17183066; Nr1h4<tm1.1Mbj>/Nr1h4<tm1.1Mbj> PMID:23700488
- Nr2c2: Nr2c2<tm1Amj>/Nr2c2<tm1Amj> PMID:20864514
- Nr2e1: Nr2e1<frc>/Nr2e1<frc> PMID:11997145
- Nr2f1: Nr2f1<tm1Mjts>/Nr2f1<+> PMID:31600777
- Nr3c2: Nr3c2<m1Btlr>/Nr3c2<m1Btlr>
- Nr5a1: Nr5a1<tm3Klp>/Nr5a1<tm3Klp> PMID:7491115
- Nras: Nras<tm1.1Emfu>/Nras<+> PMID:22876308
- Nrcam: Nrcam<tm1Fgr>/Nrcam<tm1Fgr> PMID:11449000
- Nrg2: Nrg2<tm1Bus>/Nrg2<tm1Bus> PMID:15340081
- Nrn1: Nrn1<tm1.2Ndiv>/Nrn1<tm1.2Ndiv> PMID:22190461
- Nrxn2 (neurexin II): Nrxn2<tm3Sud>/Nrxn2<tm3Sud>
- Nsdhl: Nsdhl<Bpa-1H>/Nsdhl<+> PMID:4588955
- Nsun2: Nsun2<tm1a(EUCOMM)Wtsi>/Nsun2<+>; Nsun2<tm1a(EUCOMM)Wtsi>/Nsun2<tm1a(EUCOMM)Wtsi>; Nsun2<tm1a(EUCOMM)Wtsi>/Nsun2<tm1a(EUCOMM)Wtsi> PMID:24652767
- Ntf3: Ntf3<tm1Jae>/Ntf3<tm1Jae> PMID:11015591; Ntf3<tm1Par>/Ntf3<tm1Par> PMID:7991545
- Ntmt1: Ntmt1<tm1(NCOM)Mfgc>/Ntmt1<tm1(NCOM)Mfgc> PMID:25843235; Ntmt1<m1Btlr>/Ntmt1<m1Btlr>
- Ntrk2: Ntrk2<tm1Rohr>/Ntrk2<tm1Rohr> PMID:11681842
- Nts: Nts<tm1(cre)Mgmj>/Nts<+> PMID:21907138
- Nudcd3: Nudcd3<em1(IMPC)Wtsi>/Nudcd3<em1(IMPC)Wtsi> PMID:38787962
- nv: nv/nv
- Nwd2: Nwd2<em1(IMPC)Ccpcz>/Nwd2<em1(IMPC)Ccpcz>
- Oca2: Oca2<p-6H>/Oca2<p-6H> PMID:5565073; Oca2<p-103G>/Oca2<p-103G>; Oca2<p-25H>/Oca2<p-25H> PMID:5565073
- Ogt: Ogt<em1Dvaa>/Y PMID:38566589
- oh: oh/oh PMID:4116482
- Ola1: Ola1<Gt(OST312288)Lex>/Ola1<Gt(OST312288)Lex> PMID:27481995
- Olfm1: Olfm1<tm1.1Lex>/Olfm1<tm1.1Lex> PMID:26107991
- Opa3: Opa3<m1Votr>/Opa3<m1Votr> PMID:18222992
- Or4m1: Or4m1<em1Tshu>/Or4m1<em1Tshu> PMID:31230984
- Orai1: Orai1<tm1Rao>/Orai1<tm1Rao> PMID:18591248; Orai1<Gt(XL922)Byg>/Orai1<Gt(XL922)Byg> PMID:26969191
- Otop1: Otop1<em1(IMPC)Ccpcz>/Otop1<em1(IMPC)Ccpcz>
- Otp: Otp<tm1Tlu>/Otp<tm1Tlu> PMID:11071765; Otp<M1H>/Otp<+> PMID:29107289
- Otud7a: Otud7a<em1Cpsc>/Otud7a<em1Cpsc> PMID:29395075
- Otud7b: Otud7b<tm1Dgen>/Otud7b<tm1Dgen> PMID:23334419; Otud7b<tm1(NCOM)Cmhd>/Otud7b<tm1(NCOM)Cmhd>
- Otx1: Otx1<tm1Asim>/Otx1<tm1Asim> PMID:9477321
- Ovol1: Ovol1<tm1Efu>/Ovol1<tm1Efu> PMID:9808631
- P2rx7: P2rx7<tm1Gab>/P2rx7<tm1Gab> PMID:12677010
- Pa2g4: Pa2g4<Gt(OST186047)Lex>/Pa2g4<Gt(OST186047)Lex> PMID:19094237
- Pacsin1: Pacsin1<tm1.1Bqu>/Pacsin1<tm1.1Bqu> PMID:21926968
- Pah: Pah<em1Skym>/Pah<em1Skym> PMID:33790381
- Pank2: Pank2<tm1Jgt>/Pank2<tm1Jgt> PMID:15525657
- Pantr2: Pantr2<tm1Vlcg>/Pantr2<tm1Vlcg> PMID:24381249
- Pappa: Pappa<tm1Cac>/Pappa<tm1Cac> PMID:14973274; Pappa<m1Btlr>/Pappa<m1Btlr>; Pappa<M2Btlr>/Pappa<M2Btlr>; 2 more
- Pappa2 (pappalysin 2): Pappa2<tm1Lex>/Pappa2<tm1Lex> PMID:21586553; Pappa2<tm1.1Jkcs>/Pappa2<tm1.1Jkcs> PMID:23457539; Pappa2<M1Btlr>/Pappa2<+>; 6 more
- Parp1: Parp1<tm1Jmdm>/Parp1<tm1Jmdm> PMID:9207086
- Parp6 (poly (ADP-ribose) polymerase family, member 6): Parp6<em1Msco>/Parp6<em1Msco> PMID:34067418
- Parvb: Parvb<tm1a(EUCOMM)Wtsi>/Parvb<tm1a(EUCOMM)Wtsi>
- Patz1: Patz1<tm1.1Welm>/Patz1<tm1.1Welm> PMID:20383150; Patz1<tm1Pchi>/Patz1<tm1Pchi> PMID:22886576
- Pax5: Pax5<tm1Mbu>/Pax5<tm1Mbu> PMID:8790871
- Pbx4: Pbx4<em2Hncs>/Pbx4<em2Hncs> PMID:38230761
- Pcbp1: Pcbp1<em2Salr>/Pcbp1<+> PMID:26527618
- Pcbp2: Pcbp2<tm1.2Salr>/Pcbp2<+> PMID:26527618
- Pcbp4: Pcbp4<Gt(D136D11)Wrst>/Pcbp4<Gt(D136D11)Wrst> PMID:26915821; Pcbp4<Gt(D136D11)Wrst>/Pcbp4<+> PMID:26915821
- Pcdha: Pcdha<tm5.1Tyag>/Pcdha<tm5.1Tyag> PMID:19625505; Pcdha<tm3Tyag>/Pcdha<tm3Tyag> PMID:19625505
- Pcif1: Pcif1<em1Rspi>/Pcif1<em1Rspi> PMID:32814042
- Pcmt1: Pcmt1<tm1Shs>/Pcmt1<tm1Shs> PMID:9482793
- Pcna: Pcna<tm1.1Scwh>/Pcna<tm1.1Scwh> PMID:23201573
- Pcsk1: Pcsk1<tm1Dfs>/Pcsk1<tm1Dfs> PMID:12145326
- Pcsk1n: Pcsk1n<tm1Jep>/Pcsk1n<tm1Jep> PMID:20367757
- Pdcd6ip: Pdcd6ip<tm1.2Adz>/Pdcd6ip<tm1.2Adz> PMID:27336173
- Pde10a: Pde10a<tm1Pfi>/Pde10a<tm1Pfi> PMID:16769090; Pde10a<tm1Smsh>/Pde10a<tm1Smsh> PMID:24101672
- Pde4d: Pde4d<tm1Mct>/Pde4d<tm1Mct> PMID:10518565
- Pde6d: Pde6d<tm1.1Wbae>/Pde6d<tm1.1Wbae> PMID:17496142; Pde6d<m1Btlr>/Pde6d<m1Btlr>
- Pdia6: Pdia6<m1Btlr>/Pdia6<m1Btlr> PMID:31985756; Pdia6<em1Btlr>/Pdia6<m1Btlr> PMID:31985756
- Pdlim7: Pdlim7<Gt(OST445990)Lex>/Pdlim7<+> PMID:24278323; Pdlim7<Gt(OST445990)Lex>/Pdlim7<Gt(OST445990)Lex> PMID:24278323
- Pdpk1: Pdpk1<tm1Mlw>/Pdpk1<tm1Mlw> PMID:12110585; Pdpk1<tm1Dral>/Pdpk1<tm1Dral> PMID:18347057
- Pdx1: Pdx1<tm1Cvw>/Pdx1<tm1Cvw> PMID:8631275; Pdx1<tm2Cvw>/Pdx1<tm2Cvw> PMID:8631275
- Pdzd8: Pdzd8<tm1b(EUCOMM)Wtsi>/Pdzd8<tm1b(EUCOMM)Wtsi> PMID:35227461
- Pea15a: Pea15a<tm1Chne>/Pea15a<tm1Chne> PMID:10493725
- Peds1: Peds1<tm1a(KOMP)Wtsi>/Peds1<tm1a(KOMP)Wtsi> PMID:32209662
- Peg3: Peg3<tm1Masu>/Peg3<+> PMID:10195900; Peg3<tm1.1Jkim>/Peg3<+> PMID:22394678; Peg3<tm1a(EUCOMM)Hmgu>/Peg3<+> PMID:24391757
- Per1: Per1<tm1Brd>/Per1<tm1Brd> PMID:18367514
- Percc1: Percc1<tm1.1Lap>/Percc1<tm1.1Lap> PMID:31217582; Percc1<em1Lap>/Percc1<em1Lap> PMID:31217582
- Perl: Perl<tm1Vlcg>/Perl<tm1Vlcg> PMID:24381249
- Pex1: Pex1<tm1.1Sjms>/Pex1<tm1.1Sjms> PMID:24503136
- Pex10: Pex10<m1Nisw>/Pex10<m1Nisw> PMID:25176044
- Pex11b: Pex11b<tm1Sjg>/Pex11b<tm1Sjg> PMID:12024045
- Pex13: Pex13<tm1.1Crne>/Pex13<tm1.1Crne> PMID:12897163
- Pex3: Pex3<tm1a(EUCOMM)Wtsi>/Pex3<tm1a(EUCOMM)Wtsi>
- Pex5: Pex5<tm1Baes>/Pex5<tm1Baes> PMID:9288097
- Pex7: Pex7<tm1Rjaw>/Pex7<tm1Rjaw> PMID:12915479; Pex7<tm1Nbra>/Pex7<tm1Nbra> PMID:20060764
- Pfas: Pfas<Sofa>/Pfas<+> PMID:26234751
- Pfn1: Pfn1<tm1a(EUCOMM)Wtsi>/Pfn1<+>
- Pgam5: Pgam5<tm1d(EUCOMM)Wtsi>/Pgam5<tm1d(EUCOMM)Wtsi> PMID:26582950
- Pglyrp3: Pglyrp3<em1(IMPC)Ccpcz>/Pglyrp3<em1(IMPC)Ccpcz>
- Phex (phosphate regulating endopeptidase homolog, X-linked): Phex<Hyp-2J>/Y PMID:15029877; Phex<Hyp-Duk>/Y PMID:15029877; Phex<Hyp>/Y PMID:16449303; 5 more
- Phf2: Phf2<tm1.1Yima>/Phf2<tm1.1Yima> PMID:23274892
- Phf20: Phf20<Gt(XN131)Byg>/Phf20<Gt(XN131)Byg> PMID:22072714
- Phf6: Phf6<em1Azbi>/Y PMID:30403997; Phf6<tm1.2Avo>/Phf6<+> PMID:32994169; Phf6<tm1.2Avo>/Y PMID:32994169
- Phospho1: Phospho1<m1Jlm>/Phospho1<m1Jlm> PMID:20684022
- Phox2a: Phox2a/Inppl1<tm1Ssch>/Phox2a<+> PMID:11343120
- Phyh: Phyh<tm1Safe>/Phyh<tm1Safe> PMID:19004801
- Picalm: Picalm<tm1Towa>/Picalm<tm1Towa> PMID:22363754
- Pik3c2a (phosphatidylinositol-4-phosphate 3-kinase catalytic subunit type 2 alpha): Pik3c2a<Gt(OST288105)Lex>/Pik3c2a<Gt(OST288105)Lex> PMID:20974805
- Pik3c3: Pik3c3<tm1a(EUCOMM)Wtsi>/Pik3c3<+>
- Pik3ca: Pik3ca<tm1Bvan>/Pik3ca<+> PMID:16625210; Pik3ca<tm1Jdo>/Pik3ca<tm1Jdo> PMID:17540175
- Pik3cb: Pik3cb<tm1.1Jdo>/Pik3cb<tm1.1Jdo> PMID:23706742
- Pik3r1: Pik3r1<tm1.1Geno>/Pik3r1<+> PMID:26974159
- Pik3r2: Pik3r2<tm1e(KOMP)Wtsi>/Pik3r2<tm1e(KOMP)Wtsi>
- Pikfyve: Pikfyve<Gt(AT0926)Wtsi>/Pikfyve<Gt(AT0926)Wtsi> PMID:23047693
- Pin1: Pin1<tm1Tuc>/Pin1<tm1Tuc> PMID:11805292
- Pink1: Pink1<tm1Aub>/Pink1<tm1Aub> PMID:19492057
- Pip4k2b: Pip4k2b<Gt(Betageo)1Lca>/Pip4k2b<Gt(Betageo)1Lca> PMID:15143198
- Pitpna: Pitpna<tm1Vab>/Pitpna<tm1Vab> PMID:12788952; Pitpna<Gt(OST1152)Lex>/Pitpna<Gt(OST1152)Lex> PMID:12788952
- Pitx3: Pitx3<eyl>/Pitx3<eyl> PMID:20033184
- Pja2: Pja2<tm1.2Afel>/Pja2<tm1.2Afel> PMID:38379085
- Pkd1: Pkd1<tm1Djmp>/Pkd1<tm1Djmp> PMID:15496422; Pkd1<tm1Hung>/Pkd1<tm1Hung> PMID:16400024
- Pknox1: Pknox1<Gt(OST71835)Lex>/Pknox1<Gt(OST71835)Lex>
- pl: pl/pl
- Pla2g1b: Pla2g1b<tm1Dyh>/Pla2g1b<tm1Dyh> PMID:12376327
- Pla2g2f: Pla2g2f<em1(IMPC)Ccpcz>/Pla2g2f<em1(IMPC)Ccpcz>
- Pla2g4a: Pla2g4a<tm1Jvb>/Pla2g4a<tm1Jvb> PMID:11249852
- Plaa: Plaa<em1Pmi>/Plaa<em1Pmi> PMID:28413018; Plaa<em1Pmi>/Plaa<tm1(NCOM)Cmhd> PMID:28413018
- Plagl2: Plagl2<tm1Wjmv>/Plagl2<tm1Wjmv> PMID:17983586
- Plcb1: Plcb1<Tg(LGB)56Mbal>/Plcb1<Tg(LGB)56Mbal> PMID:15474310
- Pld4: Pld4<thss>/Pld4<thss> PMID:30679154
- Plec: Plec<tm1Gwi>/Plec<tm1Gwi> PMID:9389647; Plec<tm2Gwi>/Plec<tm2Gwi> PMID:9389647
- Plekhm2: Plekhm2<tm1a(EUCOMM)Wtsi>/Plekhm2<tm1a(EUCOMM)Wtsi>
- Plg: Plg<tm1Jld>/Plg<tm1Jld> PMID:9473227; Plg<tm1Dco>/Plg<tm1Dco> PMID:7586361; Plg<tm1Dco>/Plg<tm1Dco> PMID:15333838
- Plgrkt: Plgrkt<tm1Lmls>/Plgrkt<tm1Lmls> PMID:27714956
- Plin2: Plin2<tm1.1Asg>/Plin2<tm1.1Asg> PMID:23402988
- Plp1: Plp1<jp>/Y PMID:8187967; Plp1<jp-rsh>/Y PMID:12645075; Plp1<jp-msd>/Y PMID:6883111; 2 more
- Plppr4: Plppr4<tm1Roni>/Plppr4<tm1Roni> PMID:19766573
- Plvap (plasmalemma vesicle associated protein): Plvap<tm1.2Rvst>/Plvap<tm1.2Rvst> PMID:23237953
- Pmch: Pmch<tm1Emf>/Pmch<tm1Emf> PMID:9872314
- Pmm2: Pmm2<tm1.1Jins>/Pmm2<tm2.1Jins> PMID:27053713
- pn: pn/pn
- Pnpla8: Pnpla8<tm1Rigr>/Pnpla8<tm1Rigr> PMID:17923475
- Pnrc2: Pnrc2<tm1Shch>/Pnrc2<tm1Shch> PMID:17971453
- Poc1a: Poc1a<cha>/Poc1a<cha> PMID:15177549
- Pogz: Pogz<em1Tnkw>/Pogz<+> PMID:32103003
- Pole4: Pole4<tm1(KOMP)Vlcg>/Pole4<tm1(KOMP)Vlcg> PMID:29754823
- Polr1e: Polr1e<tm1a(KOMP)Wtsi>/Polr1e<+>
- Polr2a: Polr2a<tm2Cdn>/Polr2a<tm2Cdn> PMID:10071215
- Polr3gl: Polr3gl<tm1Rgr>/Polr3gl<tm1Rgr> PMID:32576691
- Por (cytochrome p450 oxidoreductase): Por<tm2Ding>/Por<tm2Ding> PMID:15328377; Por<tm3Ding>/Por<tm3Ding> PMID:20375200
- Postn: Postn<tm1Sjc>/Postn<tm1Sjc> PMID:16314533; Postn<tm1Jmol>/Postn<tm1Jmol> PMID:17569887; Postn<m1Btlr>/Postn<m1Btlr>
- Pot1b: Pot1b<tm1.1Schg>/Pot1b<tm1.1Schg> PMID:18936156
- Pou2af1: Pou2af1<tm1Rgr>/Pou2af1<tm1Rgr> PMID:8849728
- Pou4f3: Pou4f3<tm1Xia>/Pou4f3<tm1Xia> PMID:9256502
- Pparg: Pparg<tm1Auw>/Pparg<tm1Auw> PMID:14603033; Pparg<tm1Yec>/Pparg<tm1Yec> PMID:15249658; Pparg<tm1Lja>/Pparg<+> PMID:15716267; 2 more
- Ppargc1a: Ppargc1a<tm1Aztc>/Ppargc1a<+>; Ppargc1a<tm1Aztc>/Ppargc1a<tm1Aztc>
- Ppargc1b: Ppargc1b<tm1.1Avp>/Ppargc1b<tm1.1Avp> PMID:17090215
- Ppib: Ppib<tm1.1Rjb>/Ppib<tm1.1Rjb> PMID:19997487; Ppib<Gt(RST139)Byg>/Ppib<Gt(RST139)Byg> PMID:24968150
- Ppp1r13l: Ppp1r13l<wa3>/Ppp1r13l<wa3> PMID:15661756
- Ppp1r3b: Ppp1r3b<tm1.1Arte>/Ppp1r3b<tm1.1Arte> PMID:19275933
- Ppp1r9b: Ppp1r9b<tm1Jfe>/Ppp1r9b<tm1Jfe> PMID:10922077
- Ppp2r5c: Ppp2r5c<Gt(XP0444)Wtsi>/Ppp2r5c<Gt(XP0444)Wtsi> PMID:24425002
- Ppp3ca: Ppp3ca<tm1Jse>/Ppp3ca<tm1Jse> PMID:12773574
- Ppp3cb: Ppp3cb<tm1Jmk>/Ppp3cb<tm1Jmk> PMID:11904392; Ppp3cb<tm1Jmk>/Ppp3cb<tm1Jmk> PMID:12773574
- Ppp5c: Ppp5c<tm1.2Rhon>/Ppp5c<tm1.2Rhon> PMID:21921034; Ppp5c<tm1a(EUCOMM)Wtsi>/Ppp5c<tm1a(EUCOMM)Wtsi>; Ppp5c<tm1a(EUCOMM)Wtsi>/Ppp5c<tm1a(EUCOMM)Wtsi> PMID:24652767
- Pqbp1: Pqbp1<em1Jhhan>/Pqbp1<em1Jhhan> PMID:39037895; Pqbp1<em1Jhhan>/Y PMID:39037895
- Prcp: Prcp<Gt(KST302)Byg>/Prcp<Gt(KST302)Byg> PMID:19620781
- Prdm8: Prdm8<em1(IMPC)Wtsi>/Prdm8<em1(IMPC)Wtsi>
- Prdx3: Prdx3<Gt(Betageo-puro)711Lex>/Prdx3<Gt(Betageo-puro)711Lex> PMID:17316558
- Prep: Prep<Gt(RRM213)Byg>/Prep<Gt(RRM213)Byg> PMID:19564876
- Prepl: Prepl<tm1.2Sagh>/Prepl<tm1.2Sagh> PMID:24586561
- Prex1: Prex1<tm1Hcew>/Prex1<tm1Hcew> PMID:16243035
- Prex2: Prex2<Gt(RRD186)Byg>/Prex2<Gt(RRD186)Byg> PMID:18334636
- Prg4: Prg4<em1(IMPC)Ccpcz>/Prg4<em1(IMPC)Ccpcz>
- Prkab1: Prkab1<Gt(RRR454)Byg>/Prkab1<Gt(RRR454)Byg> PMID:19217427; Prkab1<tm1Eihl>/Prkab1<tm1Eihl> PMID:19892703; Prkab1<tm1b(KOMP)Wtsi>/Prkab1<tm1b(KOMP)Wtsi>
- Prkaca: Prkaca<tm1Gsm>/Prkaca<tm1Gsm> PMID:11875122
- Prkar2b (protein kinase, cAMP dependent regulatory, type II beta): Prkar2b<tm1Gsm>/Prkar2b<tm1Gsm> PMID:8757131; Prkar2b<tm1Gsm>/Prkar2b<tm1Gsm> PMID:11679434; Prkar2b<tm3Gsm>/Prkar2b<tm3Gsm> PMID:23569242
- Prkcd: Prkcd<tm1Kin>/Prkcd<tm1Kin> PMID:17135234; Prkcd<tm1Qxu>/Prkcd<tm1Qxu> PMID:21576825
- Prkch: Prkch<tm1Cda>/Prkch<tm1Cda> PMID:12750259
- Prkg2: Prkg2<tm1Pfe>/Prkg2<tm1Pfe> PMID:8953039
- Prkn: Prkn<tm1Roo>/Prkn<tm1Roo> PMID:12915482; Prkn<tm1Ykt>/Prkn<tm1Ykt> PMID:17116640
- Prkra: Prkra<tm1Gcs>/Prkra<tm1Gcs> PMID:16571658; Prkra<rep>/Prkra<rep> PMID:22194846
- Prlr: Prlr<tm1Cnp>/Prlr<tm1Cnp> PMID:15388648; Prlr<tm1Cnp>/Prlr<tm1Cnp> PMID:11159821
- Prmt3: Prmt3<tm1a(EUCOMM)Wtsi>/Prmt3<tm1a(EUCOMM)Wtsi> PMID:24652767
- Prmt7: Prmt7<tm1.2Rchd>/Prmt7<tm1.2Rchd> PMID:26854227
- Prodh: Prodh<m1Kara>/Prodh<m1Kara> PMID:10192398
- Prokr2: Prokr2<tm1Brd>/Prokr2<tm1Brd> PMID:17202262
- Prrt2: Prrt2<tm1d(KOMP)Wtsi>/Prrt2<tm1d(KOMP)Wtsi> PMID:32891704; Prrt2<tm1d(KOMP)Wtsi>/Prrt2<+> PMID:32891704
- Prss12: Prss12<em1(IMPC)Ccpcz>/Prss12<em1(IMPC)Ccpcz>
- Prss33: Prss33<em1(IMPC)Ccpcz>/Prss33<em1(IMPC)Ccpcz>
- Prss8: Prss8<fr>/Prss8<tm1.1Hum> PMID:20201958; Prss8<tm1.1Bug>/Prss8<tm1.1Bug> PMID:24706745
- Ps: Ps/Ps<+> PMID:4309830
- Psap: Psap<tm1Suz>/Psap<tm1Suz> PMID:9678511; Psap<tm2Ggb>/Psap<tm2Ggb> PMID:18480170
- Psen1: Psen1<tm1Shn>/Psen1<tm1Shn> PMID:9160754
- Ptf1a: Ptf1a<tm1Pkwe>/Ptf1a<tm1Pkwe> PMID:9851981
- Ptges3: Ptges3<tm1Nkt>/Ptges3<tm1Nkt> PMID:17719010
- Ptma: Ptma<tm1.1Got>/Ptma<+> PMID:28122138
- Ptp4a2: Ptp4a2<Gt(AQ0673)Wtsi>/Ptp4a2<Gt(AQ0673)Wtsi> PMID:22791713
- Ptp4a3: Ptp4a3<tm1.1Geh>/Ptp4a3<tm1.1Geh> PMID:23555575
- Ptpn1: Ptpn1<tm1Bbk>/Ptpn1<tm1Bbk> PMID:10891488; Ptpn1<tm1Bbk>/Ptpn1<+> PMID:10891488
- Ptpn11: Ptpn11<tm1Bgn>/Ptpn11<+> PMID:15273746; Ptpn11<tm7Bgn>/Ptpn11<tm7Bgn> PMID:19251646; Ptpn11<tm7Bgn>/Ptpn11<+> PMID:19251646; 1 more
- Ptpn14: Ptpn14<Gt(RRR484)Byg>/Ptpn14<Gt(RRR484)Byg> PMID:20826270
- Ptpn6: Ptpn6<me>/Ptpn6<me> PMID:2884254; Ptpn6<me>/Ptpn6<me> PMID:11745639
- Ptprd: Ptprd<tm1Yiw>/Ptprd<tm1Yiw> PMID:10856223
- Ptprs: Ptprs<tm1Mtr>/Ptprs<tm1Mtr> PMID:10080191
- Pttg1: Pttg1<tm1Sme>/Pttg1<tm1Sme> PMID:12626748
- Pum1: Pum1<tm1.2Hfl>/Pum1<tm1.2Hfl> PMID:22342750
- Pxylp1 (2-phosphoxylose phosphatase 1): Pxylp1<tm1a(KOMP)Wtsi>/Pxylp1<tm1a(KOMP)Wtsi>
- Pycr2: Pycr2<m1J>/Pycr2<m1J> PMID:33734376
- Qrfp: Qrfp<tm1Stak>/Qrfp<tm1Stak> PMID:27835635
- R3hdml: R3hdml<tm1Mita>/R3hdml<tm1Mita> PMID:31524320
- Rab18: Rab18<m1Hongc>/Rab18<m1Hongc> PMID:25779931
- Rab33b: Rab33b<em1Rmr>/Rab33b<em1Rmr> PMID:37359363
- Rab39b: Rab39b<em1Jfch>/Rab39b<em1Jfch> PMID:32115408; Rab39b<em1Jfch>/Y PMID:32115408
- Rab6b: Rab6b<Gt(OST68543)Lex>/Rab6b<Gt(OST68543)Lex>
- Rack1: Rack1<tm1Sbif>/Rack1<+> PMID:23212600
- Rad18: Rad18<tm1a(EUCOMM)Wtsi>/Rad18<tm1a(EUCOMM)Wtsi>; Rad18<tm1a(EUCOMM)Wtsi>/Rad18<tm1a(EUCOMM)Wtsi> PMID:24652767
- Rad50: Rad50<tm2Jpt>/Rad50<tm2Jpt> PMID:12208847
- Raf1: Raf1<tm1Ulb>/Raf1<tm1Ulb> PMID:11296227; Raf1<tm1.1Bgn>/Raf1<+> PMID:21339642; Raf1<tm2.1Ara>/Raf1<tm2.1Ara> PMID:22826437
- Rai1: Rai1<tm1Jrl>/Rai1<+> PMID:15746153
- Ramp3: Ramp3<tm1Kmca>/Ramp3<tm1Kmca> PMID:17470425
- Ranbp1: Ranbp1<tm1Yyo>/Ranbp1<tm1Yyo> PMID:21310149
- Ranbp9: Ranbp9<tm1.1Wyan>/Ranbp9<tm1.1Wyan> PMID:25474150
- Rapgef3: Rapgef3<tm1.1Chen>/Rapgef3<tm1.1Chen> PMID:23263987
- Rarb: Rarb<tm1Vgi>/Rarb<tm1Vgi> PMID:15635054; Rarb<tm1Mma>/Rarb<tm1Mma> PMID:9240560
- Rarg (retinoic acid receptor, gamma): Rarg<tm1Ipc>/Rarg<tm1Ipc> PMID:8388780; Rarg<tm1Blt>/Rarg<tm1Blt> PMID:7631783
- Rasd2: Rasd2<tm1Rdl>/Rasd2<tm1Rdl> PMID:15199135
- Rasgrf1: Rasgrf1<tm1Esn>/Rasgrf1<tm1Esn> PMID:12805218; Rasgrf1<enu1H>/Rasgrf1<+> PMID:12925882; Rasgrf1<enu2H>/Rasgrf1<+> PMID:12925882; 3 more
- Rassf2: Rassf2<tm1Dlim>/Rassf2<tm1Dlim> PMID:22227519
- Rbl1: Rbl1<tm1Mru>/Rbl1<tm1Mru> PMID:9819431
- Rbm4: Rbm4<tm1Wtarn>/Rbm4<tm1Wtarn> PMID:23129807
- Rc3h1: Rc3h1<tm1.2Mass>/Rc3h1<tm1.2Mass> PMID:21844204; Rc3h1<san>/Rc3h1<san> PMID:23451046; Rc3h1<m1Btlr>/Rc3h1<m1Btlr>; 1 more
- Rc3h2: Rc3h2<tm1a(KOMP)Wtsi>/Rc3h2<tm1a(KOMP)Wtsi> PMID:23583643
- Rcan1: Rcan1<tm1Jmol>/Rcan1<tm1Jmol> PMID:16648267
- Rcan2: Rcan2<tm1Ypt>/Rcan2<tm1Ypt> PMID:21298050
- Recql4: Recql4<tm1Abe>/Recql4<tm1Abe> PMID:12915449
- Relb: Relb<shep>/Relb<shep>
- Reln: Reln<rl>/Reln<rl> PMID:4644329; Reln<rl-od>/Reln<rl-od> PMID:12399118
- Ren1: Ren1<tm1Tkh>/Ren1<tm1Tkh> PMID:15563565
- repro10: repro10/repro10
- repro15: repro15/repro15
- Rere (arginine glutamic acid dipeptide (RE) repeats): Rere<eyes3>/Rere<eyes3> PMID:23451234; Rere<eyes3>/Rere<om> PMID:23451234
- Ret (ret proto-oncogene): Ret<tm1Heno>/Ret<tm2(RET)Jmi> PMID:20392943
- Retreg3: Retreg3<tm2a(EUCOMM)Wtsi>/Retreg3<tm2a(EUCOMM)Wtsi>
- Rev1 (REV1, DNA directed polymerase): Rev1<tm1Ndew>/Rev1<tm1Ndew> PMID:16476771
- Rgcc: Rgcc<tm1(KOMP)Wtsi>/Rgcc<tm1(KOMP)Wtsi> PMID:23695833
- Rgn: Rgn<tm1Aish>/Y PMID:14975739
- Rgs10: Rgs10<tm1Ypl>/Rgs10<tm1Ypl> PMID:17626792
- Rgs4: Rgs4<tm1.1Jbr>/Rgs4<tm1.1Jbr> PMID:15870291
- Rhbdf1: Rhbdf1<tm1.1Mfm>/Rhbdf1<tm1.1Mfm> PMID:23969955
- Rhcg: Rhcg<tm1Ibmm>/Rhcg<tm1Ibmm> PMID:19020613
- Rhobtb3: Rhobtb3<tm1a(KOMP)Wtsi>/Rhobtb3<tm1a(KOMP)Wtsi> PMID:24923387; Rhobtb3<tm1a(KOMP)Wtsi>/Rhobtb3<tm1a(KOMP)Wtsi>; Rhobtb3<tm1a(KOMP)Wtsi>/Rhobtb3<tm1a(KOMP)Wtsi> PMID:24652767
- Rhot2: Rhot2<tm1(KOMP)Wtsi>/Rhot2<tm1(KOMP)Wtsi>
- Ric1 (RAB6A GEF complex partner 1): Ric1<tm1a(EUCOMM)Hmgu>/Ric1<tm1a(EUCOMM)Hmgu>
- Rims4: Rims4<m1Btlr>/Rims4<m1Btlr>; Rims4<m2Btlr>/Rims4<m2Btlr>
- Ripk1 (receptor (TNFRSF)-interacting serine-threonine kinase 1): Ripk1<tm1Led>/Ripk1<tm1Led> PMID:9529147
- Ripk4: Ripk4<tm1a(EUCOMM)Wtsi>/Ripk4<+>
- Rit1 (Ras-like without CAAX 1): Rit1<tm1.1Tumg>/Rit1<+> PMID:30898653
- Rln1: Rln1<tm1Wint>/Rln1<tm1Wint> PMID:12861045
- Rln3: Rln3<tm1Lex>/Rln3<tm1Lex> PMID:19416195
- Rmi1: Rmi1<Gt(pUHachi)0283Imeg>/Rmi1<+> PMID:20050919
- rmy: rmy/rmy
- Rnf10: Rnf10<tm1a(KOMP)Wtsi>/Rnf10<tm1a(KOMP)Wtsi>
- Rnf168: Rnf168<tm2b(EUCOMM)Hmgu>/Rnf168<tm2b(EUCOMM)Hmgu>
- Rnf208: Rnf208<em1(IMPC)Ccpcz>/Rnf208<em1(IMPC)Ccpcz>
- Rnf213: Rnf213<tm1.1Akoi>/Rnf213<tm1.1Akoi> PMID:23410753
- Rnf8: Rnf8<Gt(RRR260)Byg>/Rnf8<Gt(RRR260)Byg> PMID:20385750; Rnf8<Gt(AS0574)Wtsi>/Rnf8<Gt(AS0574)Wtsi> PMID:20385750
- Rock2: Rock2<Gt(OST440776)Lex>/Rock2<Gt(OST440776)Lex> PMID:19456252
- Rogdi: Rogdi<tm1.2Ics>/Rogdi<tm1.2Ics> PMID:38172607
- Rpl24: Rpl24<Bst>/Rpl24<+> PMID:15289434
- Rpl27a (ribosomal protein L27A): Rpl27a<Sfa>/Rpl27a<+> PMID:21674502
- Rpl29: Rpl29<tm1Udel>/Rpl29<tm1Udel> PMID:17195189; Rpl29<tm2Udel>/Rpl29<tm2Udel> PMID:17195189
